Al-Raqad Syndrome
Homo sapiens, Rat Genome Database disease ontology annotations

Identifier: DOID:9003530
Synonyms: ARS
Parent terms: is a intellectual disability; is a microcephaly; is a syndrome; is a Muscle Hypotonia; is a Psychomotor Disorders
Evidence codes: IAGP association of genotype and phenotype

Genes annotated directly (1):
- DCPS (decapping enzyme, scavenger): IAGP from ClinVar; IAGP from OMIM; IAGP from ClinVar PMID:25741868; 2 more
